# T-cell immunodeficiency, congenital alopecia, and nail dystrophy

Organism: Homo sapiens
Source: GenCC gene-disease validity submissions

Genes (1):
- FOXN1 (forkhead box N1): definitive (semidominant, ClinGen) PMID:7969402 PMID:8629026; strong (autosomal recessive, Labcorp Genetics (formerly Invitae)) PMID:10206641 PMID:15180707; supportive (autosomal dominant, Orphanet) PMID:10206641; definitive (autosomal recessive, G2P) PMID:8911612; 1 more

Identifier: MONDO:0011132
